Organism: Homo sapiens
Source: miEAA, miRPathDB Reactome mature

microRNAs (27):
hsa-miR-100-5p, hsa-miR-101-3p, hsa-miR-1179, hsa-miR-140-5p, hsa-miR-200b-3p, hsa-miR-200c-3p, hsa-miR-203b-5p, hsa-miR-221-3p, hsa-miR-222-3p, hsa-miR-296-3p, hsa-miR-30a-3p, hsa-miR-30e-3p, hsa-miR-3120-3p, hsa-miR-429, hsa-miR-4445-3p, hsa-miR-4460, hsa-miR-4495, hsa-miR-490-5p, hsa-miR-569, hsa-miR-6508-5p, hsa-miR-651-3p, hsa-miR-6718-5p, hsa-miR-6731-5p, hsa-miR-6878-5p, hsa-miR-8067,
hsa-miR-8085, hsa-miR-9-5p

microRNA set: Neurodegenerative Diseases
